Organism: Homo sapiens
Source: Enrichr library Rare Diseases GeneRIF ARCHS4 Predictions
Set type: genes associated with a disease
Resource: https://www.ncbi.nlm.nih.gov/gene/about-generif

Genes (200):
ACAP1, AICDA, AKNA, ANGPTL6, ANKRD33B, APBB1IP, ARHGAP25, ARHGAP30, ARHGAP45, ARHGDIB, ARHGEF1, ATP2A3, BCL2, BLK, BTG1, CARD11, CARMIL2, CCDC69, CCDC88B, CCDC88C, CCL22, CD180, CD19, CD22, CD226,
CD37, CD40, CD48, CD53, CD70, CD74, CD79A, CD79B, CD80, CIITA, CLEC17A, CLEC2D, CLECL1, CORO1A, CR2, CSK, CTD-2207O23.3, CXCR5, CYBC1, CYTH1, CYTIP, DEF6, DENND1C, DGKA, DOCK2,
DOCK8, DOK3, DUSP2, EBI3, ENTPD1, FCER2, FCMR, FCRL1, FCRLA, FGD2, FNBP1, GCSAM, GPR15, GPR55, GPSM3, GRAP, HCLS1, HLA-A, HLA-B, HLA-DMB, HLA-DOA, HLA-DOB, HLA-DPB1, HLA-DQA1, HLA-DQB1,
HLA-DRB1, HLA-DRB3, HLA-E, HLA-H, HMX3, HSH2D, HVCN1, ICAM3, IFI16, IGHM, IKZF1, IKZF2, IKZF3, IL16, IL21R, IL2RG, IL4R, INPP5D, IRAG2, IRF4, IRF5, IRF8, ISG20, IZUMO4, JAK3,
LAPTM5, LAT2, LCK, LCP1, LILRB1, LIMD2, LPXN, LSP1, LY75, LY9, MAP3K14, MAP4K1, MCOLN2, MEF2B, MKNK2, MOB3A, MS4A1, MYO1G, NCF1, NCF1C, NCKAP1L, NFATC1, NFKBIE, NIBAN3, NLRC5,
NRROS, OAS2, P2RX5, P2RY10, P2RY8, PAX5, PDCD1, PIK3CD, PIK3R6, PIM2, PLEKHA2, POLD4, POU2AF1, PPP1R16B, PRKCB, PSD4, PSMB10, PSMB9, PTK2B, PTPN22, PTPN6, PTPRCAP, RAC2, RASAL3, RASSF5,
RCSD1, RFTN1, RHOH, RP11-330H6.5, RUBCNL, RUNX3, SASH3, SEMA7A, SEPTIN1, SEPTIN6, SH3KBP1, SIPA1, SLAMF1, SLAMF6, SMAP2, SP100, SP110, SP140, SPIB, SPN, ST6GAL1, STAT6, STK4, SYK, TAP1,
TBC1D10C, TBC1D27P, TFEB, TIFA, TLR10, TLR7, TLR9, TMC6, TMC8, TMEM131L, TNFAIP8, TNFRSF13B, TNFRSF13C, TNFRSF14, TNFRSF8, TRAF3IP3, TRIM22, TYK2, UBALD2, WAS, WDFY4, WIPF1, WNT10A, XXBAC-BPG246D15.9, ZBTB32

Gene set: Immunodeficiency with hyper IgM type 5
